# TFAP2C (transcription factor AP-2 gamma) (part 3 of 9)

Organism: Homo sapiens
Source: GTRD 20.06
Method: at least one ChIP-seq meta-cluster of the factor in the promoter, -1000 to +100 bp from the transcription start site

Bound genes, continued:
CDCA3, CHST6, UTP3, SEPTIN8, AC144831.1, RN7SL738P, HHATL-AS1, HAND1, VENTXP1, ENSG00000105793, AC097359.3, AL357140.2, ENSG00000224465, PYGO1, MYO3B-AS1, ENSG00000206828, TOP2A, EOGT, ATP9A, INTS3, SNHG16, AC011479.3, RNA5SP74, TRPC6P10, AC020922.4,
INPP5A, YJU2, SLIRP, AP001432.1, ENPEP, RAC1, MAP2K4P1, ADK, RDM1, C4orf33, SEPHS1, ENSG00000277994, TBC1D24, AC011468.5, CIB1, AC006205.1, TMEM219, TXN, ACE, ALDH16A1, KLHL42, DZIP1, KCP, CHRM3, TMED2,
ARIH2OS, CALM1, ABCA3, PCBP2-OT1, SERPINB2, H1-2, COX5A, LOC105378333, FAM76B, MALSU1, ENSG00000258311, ZNF70, ENSG00000214289, RNU5A-1, PEX12, TYSND1, LOC124906380, ZFAS1, AC010907.2, XRCC3, KIF16B, TYMS, H2AC13, TOM1L1, GDF11,
ENSG00000261759, TP53TG1, RETREG1, ENSG00000230198, ENSG00000224157, SH2D5, TNP1, LSM5, MIR4669, RTL8C, ENSG00000271714, LEMD1-DT, TG, ENSG00000279806, MAX-AS1, C7orf25, TRPC2, ENSG00000254635, AC012513.1, ENSG00000279610, INTS9, DNAJC21, TNS4, SPEN, MRPL35,
ZNF225, CATSPER1, TBC1D8-AS1, MIR638, DHRS11, RNH1, GLMN, AC004233.2, HBAP1, ENSG00000213711, UTRN, HEIH, ENSG00000254779, CARHSP1-DT, ZNF799, NUP93, ARFRP1, B9D2, RELL1, PDCD6IPP2, C9orf78, NOL3, MS4A6E, TRIM28, GNE,
BHMT2, SCG2, ENSG00000278013, JTB, AKAP7, CETN2, AC040977.1, MIR4665, IGLV11-55, COL14A1, HOXA4, AP001453.1, LOC124904535, TBX18, MBNL1, SMIM14-DT, WNK1, CYGB, AKAP17A, B3GALNT1, IPPK, ENSG00000275406, USP15, IQSEC2, AATBC,
FUT9, RPL10P12, MIR3197, H2BC10, TSEN34, WDR86, WT1-AS, TMEM210, ENSG00000225194, SELPLG, LPAR1, BMF, ZNF818P, CLSTN3, GNG12-AS1, CDK4, MED13, ENSG00000196951, ENSG00000214433, ZNF516, GLTPD2, SPA17, CCND3, BATF3, AC076968.1,
ALKBH5, USP16, NDC1, DLD, ARFIP2, POLR2F, ENSG00000233352, ZNF20, ATPAF1, AC106892.1, BRD4, ENSG00000260910, LINC01168, LINS1, MT-ND1, IL2RB, TMPRSS11F, AC093620.1, ENSG00000255326, ENSG00000232022, INHBE, AC026950.2, NXPH1, REL-DT, RPL28,
AKAP3, LOC124903931, DNAJC27-AS1, AC008875.1, RGMB, GALNT7-DT, LINC01864, KMT2D, YWHAZ, ADAM32, TRNP1, KTN1-AS1, ZNF776, RNU6-993P, ENSG00000274637, PRECSIT, LOC105372969, SPAST, CCDC144CP, RPL13, PMFBP1, ENSG00000248503, CARF, ADPRH, CDKN3,
MELTF, ARL5A, RPL21P2, POU2F2, GPAA1, AL591845.1, ABCA7, YRDC, COQ7-DT, TMCC3, ZHX1-C8orf76, CEP72, ASPM, SLC22A4, ENSG00000273851, SSU72-AS1, APBA3, ZNF430, ENSG00000236617, AL162274.1, RPRM, SERGEF, PRKCB, EIF4E, ENSG00000216621,
EVX2, LOC442497, SLC25A43, NDST1, LRRC52, MTHFD1, ENSG00000279886, DNMT3L, RHBDF2, CRKL, ZNF429, TSPAN8, TRERF1, ASXL1, NCAPH2, LOC101928796, PVRIG, ARHGAP4, ENSG00000270705, PSMD9, ENSG00000251015, LOC124907725, SERINC2, MIR5588, RRP7A,
GREB1L-DT, PTPN12, ACOT2, ENSG00000225715, SLFN11, ENSG00000231856, PADI3, TERT, CABLES1, NCKIPSD, RASD1, NDUFAF6, SP140L, GRAMD1C, LINC01447, SCUBE1, RAB23, SGCD, PROK2, ENSG00000267422, MOSPD1, EMC7, PLPPR5, TMEM161B-DT, SH3TC2,
RNA5SP418, GLB1L3, ABHD1, SLC38A9, SP100, CEACAM1, ZNF415, RNA5SP76, SYS1, TCEANC, HNRNPA0, LINC00112, ADCY4, OTOP3, LOC105375070, HSPB1, CDC45, FBRSL1, EHHADH, ENSG00000225650, ENSG00000226972, RPAP3, ENSG00000268266, KCTD18, MXI1,
SMAP1, IBA57, ENSG00000233908, ZFPM2, ICAM3, ENSG00000281880, ELP4, EIF5A, LRRC43, JMJD7-PLA2G4B, RRM2, MMADHC, ENSG00000279455, LTBP3, AP001160.2, ENSG00000256987, RNASEK-C17orf49, TDG, GAS6, ACY1, AP002505.1, SCARNA16, RN7SL477P, GPS2P2, ENSG00000250684,
PSMG1, NPHP3-AS1, ENSG00000240790, ENSG00000279771, CCDC9, HSD11B1, EPHB3, PLXND1, ENSG00000279029, AP006287.2, ENSG00000272741, IGLL1, ENSG00000261190, IGF1R, DLX1, SOWAHB, SSH2, CYP27A1, RPS27L, SRF, COMMD2, AC090409.2, AC007099.2, LAMTOR2, ENSG00000283233,
PLCXD2, ENSG00000230157, DLG2, SRP14, STYXL2, SMG1P3, ZFYVE16, MAPK12, AC105020.6, RGS8, COX6A1P6, CD79B, NRDC, ENSG00000277986, AQP4-AS1, ZBED8, ENSG00000255257, RNU7-1, KIF6, FOXN3-AS1, WDFY2, GALNT12, ENSG00000217862, SEC23A-AS1, DNAJC16,
AQP7, GTF3C2, NAALADL2, MCEE, CSPG4, SANBR, DDRGK1, MIR548AX, MYBL2, TNRC6A, RN7SKP260, OXCT2P1, PRDM7, FBXO21, ATG4B, ZNF549, LRIG2-DT, CEP126, CTPS2, AL121796.1, LHFPL6, CYB5A, ENSG00000279121, ITGB1-DT, EMX1,
LINC00941, AC015712.1, EME2, ENSG00000260992, TMTC1, ENSG00000266943, AL139807.1, OAT, ZFYVE19, OGFR-AS1, ATXN2-AS, TP53BP2, TPP1, CACNA1E, AGTRAP, CTSZ, DLG3-AS1, STEAP1, RNVU1-34, IL13RA1, LOC124904553, ENSG00000279410, ZNF302, ENSG00000225442, STT3A-AS1,
LOC100507336, DDHD2, SRI, VPS26C, CCDC69, KLHDC1, HELB, NBPF12, CLCN4, FAHD1, SLC60A2-DT, LINC02872, SNRNP25, FLJ16779, BACE1-AS, ENSG00000273137, SLC20A1, MTTP, LOC392787, ENSG00000228432, LINC00466, ENSG00000267532, NPY1R, ENSG00000239899, PLXNA4,
ENSG00000250634, ENSG00000174403, ZSCAN5A-AS1, AC008622.2, LATS2, MRPS5, DOLPP1, MIR219A2HG, CD58, RPS6KA1, LINC01104, PARD6G-AS1, PCED1B, MBNL3, AC093904.1, ZNF529-AS1, LOC105378482, BCRP8, GPBP1, ENSG00000270504, GRN, AL359397.1, ENSG00000250448, ENSG00000228918, RBPMS-AS1,
ERI1, AL352984.1, ENSG00000223721, ENSG00000237438, MIR6892, C18orf54, CHRNB1, PPP1R42, DYNC2I2, ANKRD6, PSTPIP1, PTPRN2, FAM161A, PDCL3, ENSG00000259750, RCAN2-DT, RHOB, ENSG00000268790, TTC14, AC126177.3, SLC12A9-AS1, AC015795.1, RN7SL471P, EGR4, ENSG00000232057,
KDM5A, EWSR1, FAR1, PIERCE2, BCL7C, AC068295.1, NAA10, MICB, ENSG00000249599, KLF2-DT, ENSG00000259788, ENC1, MACROD2, SCAF4, RAB11A, OSGIN1, GALC, RGPD8, SESN3, CCDC13, PRRC2B, DPPA3P7, ANKRD34B, MT-RNR1, SMARCC1,
NDFIP2-AS1, IGFALS, IPO9, RNASEH2C, GOLT1B, ZFAND2A-DT, ANKRD49, POGZ, ZNF543, CASP8AP2, NFKBIB, HYAL3, TFDP2, SMARCAL1, LOC100420385, GNLY, SAMD10, ASIC2, SLC8A3, AC008406.3, ALG10, EMG1-1, RNU6-223P, ENSG00000255145, ENSG00000211829,
LOC105376805, SAP30, NPW, USP34-DT, ENSG00000280232, SLC35A1, XXYLT1-AS1, PPARG, RPL10P17, UBXN7-AS1, PRICKLE2-AS3, ZCCHC18, GEMIN8, DSEL, SCUBE1-AS1, AL049629.1, HNRNPA1, UPB1, ZDHHC23, AL355994.3, ENSG00000227838, CEBPB, FLT3, TRIM33, AL132857.1,
AC108482.1, ECI2-DT, ENSG00000267595, ENSG00000249846, AC022929.2, LARP4, MSH5, BEND6, AC127496.5, WDSUB1, STEAP3, ENSG00000219992, AC090844.2, LINC01654, MCTS2, CEP131, DUX4L18, TMEM232, RBKS, KLHL7, DNAJB5, HSD17B3, URGCP, KCTD21, TIGD1,
RCBTB1, DOK7, MYCN, FOXP2, CILP2, AC093248.1, SLCO2A1, MRPS33, ENSG00000250455, ENSG00000215515, ARMC3, PRC1, MRPS31, MIR30B, JAZF1, AP003555.2, POLE4P1, EPM2AIP1, CFAP46, P2RY1, UTP15, SNIP1, RNU6-47P, ALDH1A1, ENSG00000230731,
UBE2R2, ZFP69B, MARK3, ZNF749, WDR3, SNRPD2, FBN2, CCDC77, RANBP10, RPP38, AL161669.3, TMSB4XP4, AC007406.1, NRDE2, GINS3, ENSG00000171714, ZFTA, ENSG00000250705, MT1E, ENSG00000183674, RPL31P5, CLASRP, STK32B, MTHFD2P7, FEM1B,
BAG1, MIR4456, TAF5, DHX29, RAB28, ENSG00000259854, LOC613206, LINC01716, AC106799.1, RNU5E-6P, TREH, LINC00494, AL121987.1, BMS1P4, LINC03100, LOC102724178, CFAP65, DXO, CHCHD7, ADARB1, AP001172.2, LINC01829, CXCR4, PLCXD1, RBM22,
ENSG00000267477, ENSG00000228144, ENSG00000253823, ENSG00000260148, EOMES, ENSG00000279460, INHBB, RNASE11, FHIT, RNF216P1, SSX2IP, RNU6-89P, DLX2, AC011472.3, BX927359.1, SMARCD2, DNAI7, DEF8, ADAMTS9-AS2, SNORD2, FKBP10, ENSG00000237436, RPS4Y1P1, ENSG00000255568, CIP2A,
PC, ABCC5-AS1, TEX41, ENSG00000251802, LINC03122, SNAI3, CYP24A1, RN7SL635P, STX2, ZBED4, VDAC2, AP000254.2, ENSG00000250900, ZNF282, GEMIN7, DYRK3, SLC44A3-AS1, MOCS2-DT, CNIH2, ACSM1, LOC401442, MX1, CDK19, R3HDML-AS1, PCK2,
ZNF613, CIMIP1, CNDP2, MZT2A, TOX4, NLRP1, CIB3, NPLOC4, AC010768.2, KCNF1, MIR5682, PDPR, GASK1A, STAT4-AS1, CECR2, SLC2A9-AS1, PRLR, ENSG00000239445, TAFA2, APPL1, HOXB1, KRT4, SFSWAP, CALB1, SF3B5,
ENSG00000228438, RPL5P7, MAP3K6, WDR38, AL450345.1, ENSG00000226229, SULF1, IGLJ4, EIF4E1B, ENSG00000214301, SLFN12, GRK6, KCNK13, APOM, ENSG00000269622, PIGN, LGALS8-AS1, TRPM3, ENSG00000255432, ENSG00000229068, CHI3L1, MED19, GSDMB, WDR86-AS1, CCDC126,
ZDHHC6, AC011005.4, HIBADH, AL592424.1, SYNJ2BP-COX16, ENSG00000145075, ENSG00000249141, RAD50, PIGP, NELFB, TACC2, ALG1L10P, ENSG00000266824, HS3ST5, AC241644.3, ZEB1, HSPD1, GGA1, KLC2, PGAM1P11, AP005432.2, MGAT5, PPARGC1A, GMPR, AP1S3,
FANCE, MSC-AS1, ENSG00000263096, CDK2AP1, CES3, SBSPON, ARPC5L, ENSG00000253702, CNTFR, NKX6-1, GTF2IRD1P1, IKZF5, EIF4EBP2, UBXN10, KCNK4-CATSPERZ, ZNF589, AL671710.1, PNPLA1, DNPEP-AS1, DPF2, RNF41, TUT7, ERCC1, PPIAP93, ENSG00000214900,
AC011773.1, FBXL20, MIR200CHG, AC019254.2, EMBP1, LINC01198, SRC, AC009269.3, AC055717.2, AP002815.1, ZNF454, AP003385.3, BTK, SMARCA2, RAB5IF, MIR4279, ATAD3B, MAPK3, PLIN5, AREL1, C1QBP, APOD, AC134312.1, ZNF565, NRAS,
ENSG00000230604, SAT2, ENSG00000228238, PRR35, TRAPPC3L, RHPN2, AMPD1, ZNF667, FAM86FP, HBP1, FXYD7, ATP6V1E2, ENSG00000269388, MBD4, ENSG00000267173, STK38, NOAZFP, UNC80, HDAC1, RAB24, IBA57-DT, LOC124903956, C21orf91, LINC02633, ENSG00000215572,
TTC9, SCARA5, PRMT3, DSC2, ENSG00000179420, C7orf33, AC135048.2, TCIRG1, GALNT18, ENSG00000230695, CDC42BPB, FLJ33534, MPST, ITPKA, DNLZ, GHR, HASPIN, RBBP4, DYNC1LI2-DT, CD63, LINC03146, ENSG00000248050, ENSG00000280053, ENSG00000111671, ENSG00000227589,
IRX2, SREBF1, GTSE1, NBPF15, TCF15, ENSG00000237265, B3GALT5-AS1, AL023803.3, HENMT1, CHGB, NGFR, STX1B, MARK2, CSK, ZNF33B, ENSG00000265342, TMEM263, TPTEP1, DNAAF3, R3HCC1L, STK35, FSCN2, MIR193B, DTD2, TP53RK,
CENPE, RNFT1-DT, RAB11FIP2, LINGO1, ENSG00000280530, AC091271.1, SNORD4B, POLR3D, KCNK4, ENSG00000248235, LVRN, CREB1, OASL, AC006115.1, AGK, ORC3, PLXNB1, DERL2, ENSG00000228700, RND2, PARD6B, ARL6IP6, ENSG00000226239, NUDT10, AC025257.1,
LRRC75B, FUT4, WDR43, MAP3K1, KCNV1, CD2AP, PHF14, ENSG00000256514, DAAM2-AS1, FCHSD2, ENSG00000213018, AKIRIN1, CMTM8, NEFH, AC027307.1, MRS2, H2AC10P, KANTR, CDK5RAP1, KLK12, SRD5A3, MBD2, PLEKHA3, WDR97, BRMS1L,
SOCS6, SIX3, SQLE-DT, CHD8, LOC389199, AC010319.3, TACC3, PIP5K1A, PSMC4, ENSG00000233643, MEA1, MTERF4, GPR39, CRYGN, AP000864.1, ERMARD, CLDN5, POPDC3, GXYLT2, RSPH14, KCNAB2, PAXBP1-AS1, GCAWKR, TMEM263-DT, RBX1,
TMEM184B-AS1, SLC37A2, PRKCZ, AC022098.4, RTL8B, ANKRD37, DLX2-DT, ENSG00000247570, ENSG00000273272, HYOU1, FUT1, IQSEC3P3, PSMD6, ADAT1, LRP4-AS1, PXDN, EPHA1-AS1, FMO1, CELA3A, TM2D3, GADD45B, CPED1, GSEC, CDC14B, MEGF8,
RAB26, ENSG00000187172, SLC14A2, AP000842.1, AC010974.1, MIR5195, SEPTIN11, LOX, ROPN1L, WNT5A-AS1, RGL3, RNY3, REG4, CNIH3-AS2, IGLVV-66, ENSG00000239985, TOMM70, RIIAD1, AC013356.2, ZNF365, SLC18A1, ENSG00000283549, DIRAS2, KLHL20, PHLDA3,
CDH7, ARHGEF25, PPP1R12C, TAF1A-AS1, ENSG00000279243, RAPGEF3, EFL1, ENSG00000250508, ENSG00000223899, KRT5, ENSG00000264860, MIR550A1, DDAH2, RF02164, RNF10, PLAGL1, ENSG00000233672, ENSG00000254780, HOXD9, BX088723.1, H2AC6, RNF146, TTC16, DDB2, SPHK2,
AC092265.1, TEP1, CSKMT, CRYBA1, APOBEC3F, PRKCQ, MAP4K2, RPS15P5, SRSF5, CATSPERD, CAPS, RASSF2, KIF26B, YY1, HAPLN2, DCST2, MIR4654, TTC3, NSMF, RIPOR1, YTHDF2, ENSG00000264655, ZFP62, LEF1, ZNF8-ERVK3-1,
RHBDL1, GNAT1, ENSG00000267332, C19orf73, LINC01116, SNX29P2, AC242426.2, SLC25A21, CACNG4, MED20, ENSG00000231466, ATP13A4, AC130343.2, LOC124907890, ST8SIA1, TSHZ1, ENSG00000255966, DTX2, SRP19, LOC100419668, DAPK2, MYD88, RPS5, AC005740.4, ENSG00000234685,
LOXHD1, LCN2, TULP3, VPS33A, LOC105373223, RNU6-8, CHMP1AP1, PNPT1, AC145124.1, IGFBP7-AS1, ENSG00000274269, HOXB5, CNRIP1, MEGF9, RPS4X, ABCA8, ZNF559, C1QTNF9, RARA, ENSG00000272259, HSDL1, RNVU1-27, RBM33, PHLDB2, BTN1A1,
VWA8, MIR137HG, BBS2, CPA4, CD68, SHARPIN, AJAP1, IGLV1-40, LOC101929566, DTNA, ARPP19, AC069213.1, SPO11, RPL27, NF1, ZNF639, TMEM79, IGLV1-36, NBEAL1, ENSG00000273009, CDK6, MIR4521, CYP19A1, RAP1GAP2, KRTDAP,
THADA, MUC5B, ENSG00000236156, LOC105374328, WDR6, LINC00886, MRPL40, HNRNPH3, ARHGAP28, AC068473.5, ENSG00000203497, KNOP1, MRPS10, PRKAB2, STK17B, AC006511.4, DVL3, AC127496.2, AC253536.3, MIR3914-1, H3C4, DAD1, MANEA-DT, ENSG00000234041, NUP107,
SLC27A1, LGI3, PPP1CA, MIR146B, LIMCH1, UPF1, VARS1, AC034223.1, TRAF3IP2-AS1, HMCES, FAHD2B, CCZ1B, MARS1, AL357033.1, PIGF, AC134312.4, ENSG00000277809, AL359764.1, ALPL, FURIN, SEMA4D, RMI1, ACOX2, NANP, AGFG2,
ATOSA, HDLBP, TMEM216, LOC124902453, ADAM19, SLC50A1, ENSG00000260641, SNTB2, CFAP210, KRR1, NSD1, MLLT11, AFG3L1P, TRIML2, PPAN, TMEM269, UBE2V1P4, PPP1R14A, STIM2-AS1, AC087392.5, GFER, ZNF2, GDNF, AC010326.3, C8orf82,
ENSG00000268364, ATP6AP1, MPZ, ATP6V1E1, FBLN7, GSS, VIRMA, BFSP2-AS1, UFM1, SNORD93, CDK5RAP3, RTP4, AC068580.1, SRD5A3-AS1, DPF3, CDK1, ENSG00000164393, LYRM2, PORCN, CREB3L4, PTPRD-DT, AUTS2, ZNF593, HEG1, FKBP11,
FAM220A, ATP5MC1, SLC8A2, CCDC102B, ENSG00000258404, GMIP, MOB1B, GBA2, EGR2, RPS27AP19, AC083864.1, AC243829.1, EPS15L1, CHERP, ATP2B2, N4BP2L2, P2RY8, LRP1-AS, MSC, DUSP18, TAF12, RAB4B, SNX33, NELL2, NGF,
TNC, TM4SF4, ENSG00000227038, PRNT, TMEM178B, ENSG00000279613, SLX9, KLRK1, RFTN1, ENSG00000254893, LINC00601, ENSG00000229407, SLCO5A1-AS1, Z93241.1, ELOA, MIR4500HG, ACTN2, AC092687.2, KISS1, AC004803.1, ACSL5, CHD7, PLXDC2, MIR6893, ABCA12,
PTTG1IP, RPL36, SLC16A14, CCDC30, NOTCH1, ANO7, ENSG00000165121, NAA40, XXYLT1, NFIA-AS1, SLC6A5, DCAF7, PCMTD2, RNASE4, PDE5A, DAAM2, TRAPPC14, CDC23, CDX4, ENSG00000258665, ENSG00000279136, PLEKHO1, PLPP1, ENSG00000272969, RXFP4,
ENSG00000258256, BZW1, HEATR1, LOC121627959, ENSG00000237249, MIR5684, KLHL8, GOT1-DT, PRDX1, ZNF382, SMAD3, ACYP2, FLYWCH1-AS1, ENSG00000253196, DPY19L3-DT, AC083841.2, FSTL3, RPL8P5, RGS10, G2E3, HIC1, LOC283299, LINC00189, ADPRS, GSPT1,
TMEM14A, HEATR3, PTH1R, RAET1K, AC098934.4, NXPE3, IQCC, LOC124900638, ETS1, ENSG00000276958, RNU6-348P, TAP2, ENSG00000227398, HYMAI, PPDPF, WASHC2A, SUN2, LOC124900530, AGPAT2, ENSG00000227064, ENSG00000229647, LINC01275, ENSG00000223396, ENSG00000214646, RAB4A-AS1,
KBTBD8, TAP1, TTC39B, CASP8, ENSG00000250600, OSTC, NPEPPS, TSPAN32, AL117335.1, ENSG00000257611, CELF5, ERC2, AC005280.1, ENSG00000260404, AC009088.3, LRRN1, SEC61G, NCAM2, BCL2, KIRREL1, LINC01762, ENSG00000257252, SMDT1, ENSG00000279572, ENSG00000217825,
ADORA1, AC026803.2, AL354811.1, NEIL1, PRRT2, MRPL38, ENSG00000278200, PITPNC1, SLC35E4, H1-9P, SLC25A6, B3GALT9, GATA3, LINC00536, ENSG00000229931, CCAR1, AC002310.4, HOMER3, AC002480.4, MAPKAP1, TWF2, COPS9, UPK1A, MAP1B, SLC1A2-AS2,
ECHDC3, P4HA2, ENSG00000280429, AC018878.1, LOC646548, ENSG00000233821, RIDAP1, ENSG00000278993, GSTP1, FBXL15, RALA, FBXL19-AS1, HCFC1R1, CCDC6, NMT2, ENSG00000178882, CTNNAL1, RPL31P63, YIPF6, MTND2P40, MIR5698, TOGARAM1, ENTPD8, PRLHR, GNA12,
DOCK4, AC016383.1, ANKRD29, ENSG00000254310, CORO1B, CHUK, DRC12, CATSPER2P1, PA2G4, ENSG00000227790, RHOBTB2, FNTB, AC131235.3, STRN3, ENSG00000237259, TRMT6, BHLHE40, PCNX1, LINC01484, COMMD10, LINC02212, RIC8B, RPL15, PPP1R13L, TSR2,
GATA3-AS1, ARHGEF7, AL157414.1, SH3GLB1, DNAH5, MIR3926-2, PINX1, ABCC4, CISH, FBXW9, AP006623.1, TRMO, KCTD16, FTO, AL031665.2, SMTN, PODXL2, ENSG00000233396, ENSG00000234177, DIP2C, CCPG1, PRR19, HOXC4, TNKS2-DT, AC004817.3,
LOC124906551, TNFRSF11B, ZNF71, RAB11B-AS1, SLC35B2, TH, SCP2, LPAR6, RACGAP1, CPSF2, MTCL2, PTCSC2, SNRPE, C18orf32, PUSL1, SLC35F2, AMOTL2, CLCN6, LINC02608, VAMP3, CCR3, AKTIP, GNPAT, NRAV, CD151,
ENSG00000228737, DDX42, ENSG00000267432, CA15P1, C22orf31, LOC100420127, CRYBG2, TTC23L-AS1, TSPAN19, ARB2A, PSMB10, DBF4B, CYSRT1, AC012213.2, ENSG00000260469, PSAPL1, PLCH2, ENPP2, STON1, AC004160.1, MIR5093, HTR1E, ABRAXAS2, ENSG00000253821, USP40,
MT1IP, RN7SKP190, TMED7, RUSF1-DT, ANGPTL1, PPEF1, PRKAA2, ENSG00000197376, AL162258.2, SNORD83A, TYK2, RNU7-195P, AC120114.2, ERVMER34-1, PLEK, GYG2, SMYD4, ENSG00000260057, RNU6-393P, NT5C2, IL22RA2, MT1M, ENSG00000265428, TIPE2, SPART-AS1,
S100A12, RXRG, GABRA1, OBI1, TMEM72-AS1, CHAMP1, ZFYVE26, AL365356.3, ENSG00000236318, FAM199X, SMIM10, LINC01470, ENSG00000270919, LOC105372480, DMWD, TAF11, MIR662, ZNF155, RPL17P1, PPP3CA-DT, ENSG00000267778, VWA7, CPNE9, TTBK2, CSNK2B,
ANKRD42, IL6R, DEPDC1B, DNAJC13, XKR9, SLC25A13, LHFPL2, SOX1-OT, EFCAB10, UBXN2B, TESK2, ENSG00000279917, IQGAP2, CDH11, ENSG00000251450, ENSG00000246560, CENPS, DAGLB, RMI2, VSTM2A, DNAJB11, NKAIN3, ENSG00000258633, YME1L1, NAT10,
TPST1, EHBP1-AS1, RD3, PGLS-DT, FKRP, RPL22P16, ENSG00000233937, LY6L, LINC02652, PALS1, AC083880.1, DISP1, CALHM2, OTX2-AS1, PSMA4, NTMT2, PPIL6, C19orf84, RBM5, TBX4, ENSG00000256100, HISLA, AC005972.3, BUB1, GIRGL,
FKTN-AS1, UBXN8, STAU2-AS1, ADGRA2, SOWAHCP5, FAM221A, FUCA1, UQCC1, MCUB, EBNA1BP2, BACE2, AC000058.1, FRMD7, METTL14, IQCH-AS1, PPP2R3A, PAQR7, ALKBH3, RNA5SP320, ST3GAL2, AL356310.1, PHYHIPL, LOC105369187, IQSEC3, CTBP2,
MT-TP, ADCY10P1, AC026726.1, ADAM28, SCAMP2, RNF150, ABHD15, SYTL3, DOCK9, AC005225.2, TSPYL5, ENSG00000275503, GPSM2, RNA5SP409, ENSG00000232259, ENSG00000236208, MEIS3, SLC25A20, VCPIP1, EMILIN1, WNT16, NFIX, ZNF671, AC097358.2, CHI3L2,
RAD17, LTBP2, CAAP1, CTSA, LAYN, GPC4, ZNF568, EYS, TSHZ3, GALNT18-AS1, SOD3, ENSG00000242073, SLC24A3, ENSG00000256632, AC008735.2, CNKSR2, PIK3R2, CNOT10, AFF4-DT, C12orf74, FBXO46, ENSG00000279533, HTR7, AC026471.1, SEPTIN1,
KLC3, MAP4K4, SLC12A5, VWA5B1, CSDC2, GDI2, ATF7, ENSG00000181222, RAD51B, ENSG00000206417, ANKS1A, LINC02985, RXRA, ZBTB6, KATNAL2, MATN1, KDM4A, ENSG00000275948, STARD3, ENSG00000262583, LINC01348, DDB1, POLR2K, SUPT6H, ABITRAM,
AP1S2, ABL2, IL18R1, PPP1R26-AS1, LDC1P, ZNF106, ENSG00000264216, BTC, ENSG00000279086, ATXN7L3, POFUT2, LINC01555, LPGAT1-AS1, MED9, LRRC3-DT, ENSG00000231086, IMPG1, USP14, ENSG00000280193, CACUL1, AC239803.1, MOK, ULK1, ENSG00000261303, PTPRD-AS1,
AL591222.1, LSM10, SLC19A2, AKR7A2, ENSG00000250666, RPS26, AC022509.4, ATR, CHRNA5, CNOT9, LYSMD4, ENSG00000266988, AK4, ARFGEF1-DT, KAT5, SPATA7, RALGAPA1, MIR9-1HG, SFTPC, GPA33, ENSG00000269547, SPATA22, TMEM106A, RAB3IP, ENSG00000255267,
NCBP2, IQCH, NFU1, YOD1, ENSG00000275944, INTS12, TMEM200C, RSPRY1, PRR5L, TMCO1, NET1, SLC60A2, ENSG00000270412, PPP1R26, CAP1, DNAJC7, C3orf70, ENSG00000281676, TTC36-AS1, ABCG4, ENSG00000229766, ATIC, POLR1HASP, SAMM50, PPFIBP2,
SUMO3, RHOG, ZNF708, RAB1B, DAO, ZDHHC1, PGK1, AC008897.2, IL31RA, PPIF, ENSG00000196826, NOL12, TFAP4, ZNF383, STUB1, JPH1, TAGLN3, MAGI2-AS3, PET117, CNNM2, PTRHD1, HERC6, RNF11, CPNE4, NRK,
CDIN1, SMUG1P1, SNORD101, GFOD3P, MIR27A, RN7SL606P, AL121829.2, ENSG00000234816, ENSG00000280916, TRAPPC10, GALNT16, ENSG00000228007, RCAN2, PSMC3IP, C4orf36, PECR, ENSG00000255533, SRR, DOK5, SLC25A12, SERF2, TMEM59, HPGD, LTA4H, AC024909.1,
MPO, RNF139, NDUFC2-KCTD14, CTSV, LOC124900372, AL162400.1, TXNDC9, KCNJ6, EIF4E2, C11orf96, DHODH, ENSG00000260851, ENSG00000249271, ACTR2, LIPT2, BTBD8, AL162713.1, AP003555.1, FOXJ2, PLA1A, ZNF747-DT, TENT5D, LOC124900192, HSD17B1P1, DNAJC5,
SRPRA, GUSB, ENSG00000167774, ALDH7A1, PIAS3, CFAP144, ENSG00000278388, ZNF181, H2BC5, CHFR, AL137078.2, NLN, NIPSNAP3A, GOLGA1, ACAA2, REXO2, PTGS1, CEBPZ, RNU6-1013P, MAP6D1, FAM78A, TRIM41, ZSCAN18, ZBTB18, GGA2,
UFC1, MSMO1, LMF1, VSTM5, CATSPERQ, MYBPC1, RNA5SP195, ENSG00000268889, ENSG00000236751, LYRM1, FNDC11, AC092119.2, ERO1A, MIR1258, PAX2, TTI2, CCDC112, CRNKL1, CWF19L1, SNRNP200, ALMS1, TRAPPC12, TTL, ENSG00000256627, ELF5,
ENSG00000227842, LINC02288, PLA2G6, PPP2R5B, TPX2, LINC02404, LONRF3, SNCAIP-AS3, PLGRKT, SLC23A2, ENSG00000227538, ENSG00000258754, CTIF, RPS2, FUOM, TCL1A, ISOC1, DYRK3-AS1, RASGRP1, CEP135, FKBP9, CFAP73, LINC02289, CLDN14, AGK-DT,
ZNF331, ENSG00000279930, FAM157D, PTMA, TMEM9B, DCTN6, PRRT3-AS1, ENSG00000266885, DNAJB6, ARMC6, MAP3K15, CHRNE, EVX1-AS, PLEKHG7, RN7SL774P, KIF12, NRN1L, PRUNE2, SMAD2, ENSG00000224505, ENTPD3, ENSG00000276685, NDRG1, ENSG00000225264, UBE2Q2P1,
AC114730.2, SFI1, CHTF18, STPG1, ENSG00000267278, RAF1P1, SCRN2, C2CD2, ERG, ZNF800, MIR181C, NDUFV3, AC139491.3, SPTB, LINC01623, RRAGB, ENSG00000283422, LOC124907880, ARL3, YAP1-DT, RNU6-1067P, CDKN2AIP, AC103563.2, IGF2BP1, ENSG00000230165,
AL161896.1, MIR210, STXBP5, DNAAF4, ENSG00000269590, FRYL, PPM1K-DT, ENSG00000230294, ENSG00000232925, EME1, BNIP1, FAM86EP, CHRDL1, NXN, ENSG00000159216, ENSG00000216775, AL360012.1, ANKRD52, ZNF675, TMEM59L, AC068025.1, RIDAP2, TRPC1, LNCMB1, ENSG00000226644,
EVA1B, CCDC34, ZNHIT2, GOLM2, AC005342.1, AL136309.4, PPP1R12B, ENSG00000235785, MTG1, ENTPD1-AS1, LINC00869, LINC02693, CNTN2, DGAT2L7P, NALCN, ENSG00000227486, AL358473.1, TMEM169, TAS1R1, OSBPL10-AS1, SLC7A5P1, CEP19, NKAIN2, NMRAL1, ENSG00000257097,
MTPN, TMX2, SYNM, IQGAP3, ENSG00000228450, COPS8-DT, FAM86B2-DT, MT-ND5, RNF212B, INTS11, DCDC2C, ENSG00000273596, SPIRE2, AC110285.4, ENSG00000274760, ENSG00000227803, C1QTNF8, ENSG00000280220, TTC23L, EIF2B4, NOMO2, CD99L2, RN7SL198P, ARAP2, BICD2,
DUS3L, RTL8A, COX6A1P4, MACIR, ENSG00000278893, ENSG00000248861, PRELP, AC009097.2, MSLN, TMSB10, CES1, B9D1, RBBP5, SLCO4C1, NT5DC1, ENSG00000280222, PECAM1, SCART1, MECOM, MORN4, PTHLH, GAR1-DT, SMIM26, PRICKLE2-DT, ENSG00000186448,
MEX3C, TWSG1-DT, ENSG00000266013, ENSG00000235009, G3BP1, PFKFB2, KANK4, NEURL4, CBLN3, MAPK9, RNU6-288P, SGSM2, BMI1, APCDD1L-DT, MTND1P15, LINC01144, SLC52A1, TUBB2A, IFNAR2, C3, RFX6, NDUFAF1, AC108134.3, H4C1, FAM219B,
AL445685.1, SERPINA12, RPLP2P4, MYLK3, ENSG00000279480, LINC01322, AC103952.1, FGFR2, INTS7, LINC00685, ING3, COLCA1, ENSG00000237797, ENSG00000233509, ANKRD36, SVIL, LINC02026, LINC03065, AP001062.2, MSRA, RAB14, SEC22B, DHX58, CCS, ENSG00000259280,
PHKA2, ATXN7L1, GLIS2, POC5, JTB-DT, NAV2-AS3, ZFAND2A, NAPRT, PMM1, DENND3-AS1, C11orf58, RNF128, ATP6V1G2-DDX39B, ZNF433, RNA5SP293, CKAP2-DT, ENSG00000275945, MIR6864, ETS2, TTC33, ENSG00000225365, RPL3, IGF2BP2, ERCC6L, FAM234A,
DENND3, MEDAG, C1orf210, LINC01465, ENSG00000259054, SLC44A3, C6orf136, RPN2, LOC102724087, HDAC11-AS1, BOLA3-DT, THRSP, TBC1D10A, HINT3, GOT1, CKB, LINC02321, TMED10, RPL23AP66, KRT7, RASIP1, PGBD4, TRAF7, ENSG00000224713, KLK2,
SLC7A6, IGFBP7, CANT1, PWWP2B, RHOF, IRF8, GCNT1, CPT1A, ENSG00000182057, WDR59, GPHRA, UBE2Q2P2, NIFK, SART1, AC124861.1, AL450992.1, ITM2C, CERS4, IGKV6D-41, POU2AF3, LINC02135, MAP1LC3B, JPH3, NELFE, HOXB3,
ENSG00000228122, TSPAN15, GNL3L, LSMEM1, AL590730.1, NIPAL2, ENSG00000228340, HAUS2, SAXO1, PSMD13, SORT1, AC019131.1, DHRS4, RC3H1-DT, ENSG00000260572, KRTAP5-7, AC090206.1, NUDT16L2P, RNU2-10P, MC2R, AQP1, AC006504.7, CCDC17, KIAA0753, ZMYND8,
PTPRK, NAIF1, SMAD4, LINC02945, SCIN, MAP4K1, PCOLCE-AS1, KDELR3, OSTN-AS1, NUP42, ENSG00000237352, LOC124904151, ENSG00000253582, SCFD1, AP002360.2, NUFIP1, MED12, CCDC88B, MRTFB, ENSG00000271526, AC009779.5, MTMR11, BAZ1B, ZNF445, OLA1,
RAB11FIP1, ILRUN, LOC107985535, BCAS3, UBE2W, ENSG00000263963, AC004231.3, AL135818.2, ZNF286B, CLDN10-AS1, LACC1, MSANTD2, LINC02167, ZBTB43, LLGL1, ENSG00000233098, ECPAS, SYNC, AC092811.1, CTU2, MIR7153, RBMS3-AS3, ENSG00000233021, RAB43, ENSG00000265008,
ARK2C, ZEB2, KIFBP, AC002310.2, ENSG00000262001, LOC124900426, MSH5-SAPCD1, PRRG4, ATP6V1H, ENSG00000259353, BUD23, MRPS35, CENPO, ENSG00000255835, MTX1, ENSG00000226133, LOC101929073, ZNF740, AC006960.3, EGLN3, SFN, CKAP2L, ENSG00000259375, ENSG00000255734, UPK2,
SLC52A2, GPC3, EYA1, CGB1, FAM86JP, FBXW8, ANKRD26, TBC1D12, ZNF285, SNHG12, LLGL2, LEO1, TLCD3B, NCK1-DT, DSCC1, ATP6V1A, GTF2H5, ENSG00000245694, ADGRL1-AS1, DCLK3, SERTAD3-AS1, LRRC56, SEC14L5, MIR4449, THAP6,
SYMPK, PGBD1, LINC01353, MMP7, ENSG00000269533, BAD, GJB4, RNF8, SGCA, AL138831.1, ZBTB25, ENSG00000251670, WDCP, DTD1, TIMM8A, RNU6-1220P, LYPLAL1, MRM1, ZNF787, SLC25A24, ZNF833P, AL133551.1, TNRC6C-AS1, PSPC1, DENND6B,
ENSG00000230710, FAM168A, AC114808.1, ENSG00000227702, PLA2G4E-AS1, AC080129.1, ZNG1B, C11orf97, AC009229.1, SEMA6D, SOX11, SDR16C5, AC130371.2, AP000777.2, ENSG00000214826, ISG20L2, ENSG00000228044, LINC01278, GABRQ, DLG3, ENSG00000233780, EXOSC2, ELOA3D, SYNRG, ENSG00000231210,
ENSG00000231240, RPL37A, PPA2, AVIL, DDX17, PRKCA, SIL1, PPP3CA, TMEM11, GTPBP4, ITPRIP, SPON2, PPP2R2D, STAU1, AGRN, ENSG00000228782, NOB1, ENSG00000240338, ENSG00000271538, CABYR, SRSF2, PLCH1, EVC, CD28, LIN54,
CUTA, GLYCAM1, ZNF528, SESN1, FGF19, AP003306.2, BAIAP2-DT, TFPI2, VPS37A, FANCA, DMPK, AAAS, AL645608.8, MYH7B, SF3A1, SYT9, ENSG00000215448, AGMO, SUPT5H, PTPRU, LINC00216, ANKIB1, POLR3K, LITATS1, TMEM116,
CDK18, TBC1D3P7, GVQW3, TOB1-AS1, AC132825.3, MARCHF4, NCAM1, GGN, ENTREP3, KITLG, RANBP2, APTR, AAGAB, AC004854.2, BTBD3-AS1, P2RY4, COX18, MARCHF7, PRPS1, MIR298, BHLHE40-AS1, RNU6-964P, PFKP-DT, MTNAP1, CRLF2,
FBXL18, SIDT2, SENP3, RND3, CSRNP2, AC020928.2, KCNC1, ZFYVE9, UQCRH, SEPTIN7P2, MEIG1, CCDC83, TEAD4, ERICH1, ENSG00000273628, EFR3A, METRN, AC092067.1, ENSG00000226212, ENSG00000244627, CCT3, LAMA5-AS1, AL645608.5, LINC00427, GPR68
